GO term: oxidoreductase activity, acting on paired donors, with incorporation or reduction of molecular oxygen, NAD(P)H as one donor, and incorporation of one atom of oxygen
Species: Schizosaccharomyces pombe
Database: Gene Ontology annotations
Description: Catalysis of an oxidation-reduction (redox) reaction in which hydrogen or electrons are transferred from NADH or NADPH and one other donor, and one atom of oxygen is incorporated into one donor.
Identifier: GO:0016709
Parent terms: is a monooxygenase activity; is a oxidoreductase activity, acting on paired donors, with incorporation or reduction of molecular oxygen
Child terms with annotated genes: N,N-dimethylaniline monooxygenase activity (1); 3-demethoxyubiquinone 3-hydroxylase (NADH) activity (1)
Aspect: molecular function
Evidence codes: IEA electronic annotation

Genes annotated directly (2):
- coq7 (ubiquinone biosynthesis protein Coq7): enables, IEA
- fmo1 (flavin dependent monooxygenase): enables, IEA
